impaired basement membrane formation
Mus musculus, Mouse Genome Informatics, Mammalian Phenotype annotations of single-gene genotypes

defect in the development of the extracellular supportive tissue closely adjacent to the basal surface of the epithelium of muscle cells, fat cells and Schwann cells, which is comprised of type IV collagen, laminin, and sulfated proteoglycans and other components

Identifier: MP:0003044
Synonyms: impaired basement lamina formation
Parent terms: is a abnormal basement membrane morphology

Genes whose perturbation gives this phenotype (11):
- Ctnnal1 (catenin alpha like 1): Ctnnal1<Gt(RRJ603)Byg>/Ctnnal1<Gt(RRJ603)Byg> PMID:32258033
- Lama5 (laminin, alpha 5): Lama5<tm1Jhm>/Lama5<tm1Jhm> PMID:12051813
- Fktn (fukutin): Fktn<tm1Ttd>/Fktn<tm1Ttd> PMID:15837576
- Lama4 (laminin, alpha 4): Lama4<tm1Ktry>/Lama4<tm1Ktry> PMID:11809810
- Itgb8 (integrin beta 8): Itgb8<tm1Lfr>/Itgb8<tm1Lfr> PMID:12050137
- Hspg2 (perlecan (heparan sulfate proteoglycan 2)): Hspg2<tm1Ref>/Hspg2<tm1Ref> PMID:10579729
- P4ha1 (procollagen-proline, 2-oxoglutarate 4-dioxygenase (proline 4-hydroxylase), alpha 1 polypeptide): P4ha1<tm1Jomy>/P4ha1<tm1Jomy> PMID:17135260
- Adm (adrenomedullin): Adm<tm1Hku>/Adm<tm1Hku> PMID:11602502
- Plod3 (procollagen-lysine, 2-oxoglutarate 5-dioxygenase 3): Plod3<tm1Rmyl>/Plod3<tm1Rmyl> PMID:16467571; Plod3<tm2Rmyl>/Plod3<tm2Rmyl> PMID:16467571; Plod3<tm2.1Rmyl>/Plod3<tm2.1Rmyl> PMID:16467571
- Flrt3 (fibronectin leucine rich transmembrane protein 3): Flrt3<tm1Rob>/Flrt3<tm1Rob> PMID:21350012
- Pomgnt1 (protein O-linked mannose beta 1,2-N-acetylglucosaminyltransferase): Pomgnt1<Gt(OST179231)Lex>/Pomgnt1<Gt(OST179231)Lex> PMID:23454088
